Phenotype: Glomerular capillary wire loop deposits
Species: Homo sapiens
Database: Human Phenotype Ontology gene annotations
Description: Glomerulus showing markedly and irregularly thickened capillary walls with massive fuchsinophilic subendothelial deposits, resulting in narrowing of capillary lumina. This feature is said to resemble a wire loop.
Identifier: HP:0033604
Parent terms: is a Glomerular deposits

Genes with this phenotype in their diseases (1):
- PLD4 (phospholipase D family member 4): Systemic Lupus Erythematosus 18 (OMIM:621369, 1/1)
